Organism: Drosophila melanogaster
Source: FlyEnrichr library GO Biological Process 2018
Set type: genes annotated to a Gene Ontology biological process

Genes (11):
Mtl, Shark, Rac1, Rab11, slpr, cno, Dok, raw, scaf, FER, Rac2

Set: dorsal closure, elongation of leading edge cells (GO:0007394)
